Organism: Rattus norvegicus
Source: miEAA, GO Annotations indirect mature

microRNAs (1):
- rno-miR-128-3p

microRNA set: regulation of adaxial/abaxial pattern formation (GO:2000011)
